Cell type: T cell, Intestine
Species: Homo sapiens
Database: CellMarker 2.0
Cell Ontology: CL:0000084
Papers: Human norovirus targets enteroendocrine epithelial cell in the small intestine. Nature communications 2020 (PMID 32488028) | Molecular Pathways of Colon Inflammation Induced by Cancer Immunotherapy. Cell 2020 (PMID 32603654) | Deep Analysis of the Peripheral Immune System in IBD Reveals New Insight in Disease Subtyping and Response to Monotherapy or Combination Therapy. Cellular and molecular gastroenterology and hepatology 2021 (PMID 33813036) | CD16+CD163+ monocytes traffic to sites of inflammation during necrotizing enterocolitis in premature infants. The Journal of experimental medicine 2021 (PMID 34269788) | Optimal Isolation Protocols for Examining and Interrogating Mononuclear Phagocytes From Human Intestinal Tissue. Frontiers in immunology 2021 (PMID 34566985)
Tissue: Intestine
Condition: normal

Marker genes (5):
- CD3: experiment (PMID 32488028, 33813036, 34566985)
- CD3G (CD3 gamma subunit of T-cell receptor complex): experiment (PMID 32603654, 34269788)
- CD3D (CD3 delta subunit of T-cell receptor complex): experiment (PMID 32603654, 34269788)
- CD3E (CD3 epsilon subunit of T-cell receptor complex): experiment (PMID 32603654, 34269788)
- PTPRC (protein tyrosine phosphatase receptor type C): reported as CD45; experiment (PMID 34269788)
